GO term: intracellular distribution of mitochondria
Species: Dictyostelium discoideum
Database: Gene Ontology annotations
Description: Any process that establishes the spatial arrangement of mitochondria within the cell.
Identifier: GO:0048312
Synonyms: mitochondria positioning within cell; mitochondrion positioning within cell
Parent terms: is a mitochondrion distribution
Aspect: biological process
Evidence codes: IBA biological aspect of ancestor; IMP mutant phenotype

Genes annotated directly (2):
- cluA (150 kDa protein): acts upstream of or within, IMP PMID:9207087 | involved in, IBA
- dymA (dynamin like protein): acts upstream of or within, IMP PMID:22980139

Genes annotated directly: involved in, IBA (12):
- comB (Rab GTPase domain-containing protein)
- DDB_G0272206 (hypothetical protein)
- DDB_G0276089 (hypothetical protein)
- DDB_G0276091 (hypothetical protein)
- DDB_G0277239 (hypothetical protein)
- DDB_G0277685 (hypothetical protein)
- DDB_G0278143 (hypothetical protein)
- DDB_G0278895 (hypothetical protein)
- DDB_G0282783 (hypothetical protein)
- DDB_G0287315 (hypothetical protein)
- DDB_G0288031 (leucine-rich repeat-containing protein)
- DDB_G0289737 (hypothetical protein)
